Organism: Drosophila melanogaster
Source: Gene Ontology annotations
Aspect: biological process
Evidence codes: IMP mutant phenotype

Genes annotated directly (1):
- sli (slit): involved in, IMP PMID:12397103

Further genes annotated to more specific terms (51):
bsk, Sin3A, Akt, Catsup, par-1, puc, Hrs, msn, spri, robo2, zip, Krn, Orc3, shg, kis, Rac1, robo1, vn, Gli, Pvf1, slmb, Pu, Hrb27C, grk, spi,
kuz, slbo, Cbl, Egfr, kay, Pvr, InR, vir, ptc, chico, tai, hep, Rme-8, Stam, ttk, sqh, Tie, mbc, aop, Pi3K92E, Diap1, CG32066, sl, ple, hh,
Ptpmeg

GO term: regulation of epithelial cell migration
Any process that modulates the frequency, rate or extent of epithelial cell migration.
Identifier: GO:0010632
Parent terms: is a regulation of cell migration; is a regulation of multicellular organismal process
Regulates: regulates epithelial cell migration
Child terms with annotated genes: negative regulation of epithelial cell migration (3); positive regulation of epithelial cell migration (40); regulation of border follicle cell migration (42); regulation of epithelial cell migration, open tracheal system (10)
